Organism: Danio rerio
Source: FishEnrichr library GO Biological Process GeneRIF
Set type: genes linked to the term through PubMed papers that mention both

Genes (12):
dll4 jag1b jag2b notch1a prdx1 prune2 ptger3 serpine1 tet2 tet3 tmem230a wt1a

Set: regulation of Notch signaling pathway (GO:0008593)
